Organism: Homo sapiens
Source: Harmonizome dataset Pathway Commons Protein-Protein Interactions
Set type: interacting protein
Association: protein-protein associations from low-throughput or high-throughput protein-protein interaction data
Measurement: association by data aggregation

Genes (701):
ABCA1, ABCA9, ABCB1, ABRA, ACACA, ACACB, ACADS, ACTC1, ADAMTS20, ADGRF5, ADNP, AFG3L2, AGK, AGPAT1, AGPAT5, AHCTF1, AHNAK, AHNAK2, AIFM2, AJAP1, AKAP8, ALB, ALKBH2, ALPI, ALPK3,
ALYREF, ANLN, ANXA2, AP4B1, APOBEC3C, APTX, ARFGAP1, ARG1, ARID3A, ARID3B, ARID4B, ARID5B, ASF1A, ASPH, ATAD3A, ATF2, ATM, ATP1A1, ATP2A2, ATP5F1C, ATP5PO, ATP6V1D, AZU1, BAHCC1, BANF1,
BICRA, BPTF, BRD10, BRWD1, BUB1, C19orf53, C4A, CACNA1G, CALCOCO2, CALD1, CAPRIN1, CAVIN3, CBFB, CCDC59, CCDC9, CCM2L, CDC26, CDC42EP1, CDH1, CDK5RAP2, CDV3, CEBPZ, CELF1, CENPV, CEP170,
CEP55, CFAP91, CFL1, CGGBP1, CHAF1B, CIRBP, CKAP4, CLASP1, CLEC11A, CLSTN1, CMAS, CMSS1, CNBP, CNOT11, CNOT4, CNTN5, CPSF2, CPT1A, CRCP, CROCC, CSDE1, CSF1, CSMD2, CSTF1, CSTF2,
CSTF3, CTBP1, CTCF, CTNNA1, CTNNB1, CTR9, CTSG, CYBA, CYP2U1, DACT1, DAZAP1, DDB1, DDB2, DDX1, DDX18, DDX21, DDX24, DDX41, DDX47, DDX5, DDX51, DDX54, DDX6, DECR2, DENND3,
DENND6B, DHCR7, DHX33, DHX58, DHX9, DIP2B, DIRAS2, DIS3L2, DNAH8, DNAJB12, DNAJC9, DOCK8, DPM1, DR1, DRAP1, DUS3L, DUSP15, DYNC1LI1, DYNLRB1, E2F3, EEF1A1, EFTUD2, EHHADH, EIF4H, ELAVL1,
ELF1, ELFN1, ENOX2, EP400, EPC1, ERBIN, ERI1, ERP44, ETV3, ETV6, EWSR1, EXOSC1, EXOSC10, EXOSC2, EXOSC4, EXOSC5, EXOSC6, EXOSC8, EXOSC9, FAF2, FAM117B, FANCM, FASTKD1, FBL, FERMT3,
FGFBP1, FIP1L1, FLNA, FN1, FOSL2, FOXC2, FOXK1, FOXK2, FRMD6, FRMPD4, FTSJ3, FUBP1, FUBP3, FUS, FZD10, FZR1, G3BP1, G3BP2, GABRR1, GEMIN5, GFAP, GFPT1, GLUD1, GPAM, GPATCH4,
GPD2, GPR158, GRSF1, GSK3B, GTF2I, GTF3C4, GTPBP2, H1-0, H1-1, H1-10, H1-2, H1-3, H1-4, H1-5, H2AC4, H2AZ1, H2BC1, H2BC14, H3-3A, H4C6, HADHA, HADHB, HCFC2, HDLBP, HELLS,
HIRA, HK1, HLTF, HMGA1, HMGA2, HMGB1, HMGB2, HMGB3, HNF1A, HNRNPA0, HNRNPA1, HNRNPA2B1, HNRNPA3, HNRNPAB, HNRNPC, HNRNPD, HNRNPDL, HNRNPF, HNRNPH1, HNRNPH3, HNRNPK, HNRNPL, HNRNPM, HNRNPR, HNRNPU,
HOXA10, HOXB5, HP1BP3, HSD17B4, HSPA5, HSPA6, HSPA8, HSPA9, HSPB1, IGF2BP1, IGF2BP2, IGF2BP3, IL16, IL1B, IMMT, IMPA1, IMPDH2, INSM1, INTS3, INTS5, INTS6, ITGAL, ITGB1, JUN, KALRN,
KANK2, KARS1, KAT2A, KCNG3, KDM1A, KHSRP, KIAA0319, KIF12, KIF20B, KIFC1, KLF10, KLF16, KMT2A, KRT1, KRT14, KRT9, L3MBTL3, LBR, LBX2, LCN12, LGALS1, LGALS7B, LIG3, LIMS1, LIN28B,
LMNA, LOX, LRP1B, LRPPRC, LSM14A, LSM14B, LSM2, LUC7L2, LUZP1, LYZ, MACF1, MAGEB10, MAGI1, MAP1A, MAP3K1, MAP3K5, MAP3K7, MAP4, MAP7D1, MARK2, MAST4, MATN4, MATR3, MAX, MCF2L2,
MCM4, MCTP2, MED12L, METTL17, MFHAS1, MGME1, MIB1, MIDEAS, MNDA, MORF4L2, MPG, MPO, MRGBP, MRPL14, MRPS2, MRPS23, MRPS9, MRTFA, MSH2, MSH3, MSH6, MSI2, MTREX, MTRF1, MUC3A,
MUC5AC, MYBBP1A, MYC, MYO18A, MYO1B, MYO1C, MYO1D, MYO6, NAIP, NAT10, NAV3, NCAPG, NCOR1, NCOR2, NDUFS1, NFAT5, NFIL3, NOC2L, NOLC1, NOMO2, NONO, NOTCH3, NPC1L1, NPLOC4, NPR1,
NPTX2, NRDC, NUCLEOLIN, NUMA1, NUP205, NUP93, NUP98, NXF1, OBSCN, OPHN1, OTUD4, PABPN1, PADI2, PALD1, PARP1, PARP2, PATL1, PCBP1, PCBP2, PCLO, PDHA2, PDLIM4, PDS5B, PEG10, PFDN2,
PGAP1, PGD, PHF20, PHF6, PITX2, PKM, PLA2G4A, PLEKHH1, PLOD2, PML, PMM1, PNKP, POLB, POLG2, POLR1C, POLR1D, POLR2E, POLR2H, POLR3A, POLR3B, POLR3C, POLR3D, POLR3E, POLR3F, POLR3H,
POLRMT, POP4, POU2F1, PPA2, PPIP5K2, PPP2R3B, PREX2, PRG4, PRKAR1B, PRKDC, PRR11, PRRC2A, PSIP1, PSMA3, PSMC1, PSMD2, PTBP1, PTBP3, QPCTL, RAB11FIP5, RAB13, RAD50, RAG1, RALGAPA1, RALY,
RB1, RBFA, RBFOX2, RBM10, RBM14, RBM17, RBM28, RBM3, RBM39, RBM4, RBM42, RBMS1, RBMX, RBSN, RECQL, REPIN1, RFC1, RFC2, RFC3, RFC4, RFC5, RFX7, RHOT1, RHOT2, RIMS2,
RNASE3, RNASEH1, RNMT, RPA1, RPA2, RPA3, RPL17, RPL18, RPL19, RPL22, RPL23, RPL23A, RPL24, RPL26, RPL26L1, RPL27A, RPL31, RPL32, RPL35, RPL36A, RPL37, RPL38, RPL4, RPL8, RPP30,
RPRD2, RPS10, RPS11, RPS13, RPS14, RPS15A, RPS16, RPS17, RPS18, RPS2, RPS21, RPS23, RPS24, RPS25, RPS26, RPS27L, RPS28, RPS29, RPS3, RPS3A, RPS4X, RPS4Y1, RPS4Y2, RPS6, RPS7,
RPS8, RPS9, RPUSD3, RRM1, RRP1B, RSL1D1, RTCB, RTRAF, RUNX1, RUNX2, SACS, SAMD9L, SATB1, SBNO2, SCD, SDF4, SDHA, SEC11C, SEC61A1, SERBP1, SERPINH1, SET, SETX, SF3B1, SF3B2,
SF3B3, SF3B4, SFMBT1, SFPQ, SGO2, SH3RF1, SHANK2, SHE, SHOC2, SIPA1L3, SLC16A3, SLC25A10, SLC25A3, SLC25A4, SLC25A5, SLC25A6, SLC27A4, SLC2A1, SLIRP, SMARCA1, SMARCA5, SMARCAL1, SMC6, SMPD4, SMTN,
SMYD4, SND1, SNRPA1, SNRPB2, SNRPD2, SNRPD3, SNRPF, SNX19, SOX15, SOX9, SP1, SPATA31H1, SPI1, SQOR, SRP14, SRP9, SRSF2, SRSF3, SRSF4, SRSF5, SRSF6, SRSF7, SSB, SSBP1, SSRP1,
ST6GALNAC6, STRAP, STT3A, SUB1, SUCLG1, SUCLG2, SUN2, SYNCRIP, SYNE1, TAF15, TAF2, TARDBP, TBL2, TCEANC2, TCERG1, TCF7L2, TDG, TECR, TENM2, TEX2, TFAM, TFPI, TFRC, THAP11, THRAP3,
THYN1, TIA1, TIAL1, TIMM13, TMEM131L, TMEM33, TMPRSS11A, TNFRSF18, TNPO1, TNR, TNS2, TNXB, TOP1, TPH1, TPP1, TRABD2A, TRAK1, TRAP1, TRIM23, TRIM28, TRMT6, TRMT61A, TRPM1, TRRAP, TSLIG2,
TSLIG3A, TSLIG3B, TTN, TUBA4A, TUBB3, TUBB6, TUFM, TXN, U2AF1, U2AF2, UBA1, UBA52, UBC, UBTF, UHRF1, UQCRFS1, USP10, USP36, USP48, WDFY3, WIPF1, WRN, XKRX, XPA, XRCC1,
XRCC5, XRCC6, XRN2, XYLT1, YAF2, YBX1, YBX3, ZBED4, ZBTB18, ZBTB40, ZC3H11A, ZC3H15, ZC3H18, ZC3H7B, ZCCHC8, ZFHX3, ZNF106, ZNF148, ZNF300, ZNF354B, ZNF541, ZNF586, ZNF703, ZNF740, ZNF787,
ZZEF1

Gene list: POLG
polymerase (DNA directed), gamma. Mitochondrial DNA polymerase is heterotrimeric, consisting of a homodimer of accessory subunits plus a catalytic subunit. The protein encoded by this gene is the catalytic subunit of mitochondrial DNA polymerase. The encoded protein contains a polyglutamine tract near its N-terminus that may be polymorphic. Defects in this gene are a cause of progressive external ophthalmoplegia with mitochondrial DNA deletions 1 (PEOA1), sensory ataxic neuropathy dysarthria and ophthalmoparesis (SANDO), Alpers-Huttenlocher syndrome (AHS), and mitochondrial neurogastrointestinal encephalopathy syndrome (MNGIE). Two transcript variants encoding the same protein have been found for this gene. [provided by RefSeq, Jul 2008] (NCBI Entrez Gene Database, 5428)
Link: http://www.ncbi.nlm.nih.gov/gene/5428
